Organism: Homo sapiens
Source: miEAA, miRTarBase mature

microRNAs (6):
- hsa-miR-5011-5p
- hsa-miR-1277-5p
- hsa-miR-6083
- hsa-miR-190a-3p
- hsa-miR-3924
- hsa-miR-4789-5p

microRNA set: ARHGEF11
